# tongue

Organism: Homo sapiens
Source: Harmonizome dataset TISSUES Curated Tissue Protein Expression Evidence Scores
Set type: tissue
Association: protein-tissue associations by integrating evidence from manual literature curation
Measurement: association by literature curation

A fleshy movable process of the floor of the mouths of most vertebrates that bears sensory end organs and small glands and functions especially in taking and swallowing food and in humans as a speech organ. (BRENDA Tissue and Enzyme Source Ontology, BTO_0001385)

Genes (457):
KRT15, FAM120B, HLCS, KIF20A, TFAM, ATP2A1, LYPD2, PDE2A, LIMS1, PPP2R3A, JMJD7-PLA2G4B, LRRC8E, DIS3L, DLX2, GNPTG, ULK3, ZNF233, ZNF280C, CNFN, FETUB, PRMT2IP, XIRP2, TMPRSS2, SACK1G, CDC50B,
OR5P2, LMNTD1, ACAP2, SUV39H1, MIA2, MOAP1, AMDHD2, PALLD, QTRT2, RPS27, RALGAPB, CSTA, GNAS, A4GALT, EMP1, NFE2L2, SPRR2D, ARB2A, NUDT8, RNPS1, ABCA13, EXOC8, ALOX15, MALSU1, ITGBL1,
TGIF2, H2BC26, RAB33B, KRT13, FREM2, LCLAT1, CYP4F2, ARID5B, AKR1C2, DENND6A, CREB3L2, XIRP1, CA13, DTX3L, SLC19A1, ASB18, CHRNA1, SHQ1, RPL27A, GNE, CENPP, MTX3, SLC7A8, SERPINB13, BLOC1S3,
SYNE2, ZBTB49, LY6D, TIMM8A, TMEM268, STAT6, PTPN12, OR10A5, KIFBP, TMX3, TAX1BP1, PDE4C, RPS25, SLC26A2, CRYBG2, SLC22A3, RAB35, IL20RB, UGT1A8, ZNF572, H2AZ1, WNT5A, PLAG1, FADS2, CRIPT,
MTF2, ADCY4, SENP6, CDH3, POF1B, HADHB, RBM43, SF3B5, SCGB1A1, DPH2, SPRR2A, MAML3, LYRM1, AASDHPPT, NIPAL1, GLYR1, TPM1, SDHA, CRYBG3, POLR3E, WIPF2, FOSL2, ADGRF1, TAFA2, PIK3IP1,
NPEPPS, DPY19L4, ACTR2, KRT84, ZNF827, RPS5, RSRC1, H2AC18, LSP1, RAB22A, TMEM87B, LYSMD4, CREG1, PID1, BAG3, PODN, TSHZ2, NECTIN2, WDR44, UVRAG, ZRANB3, ITPRID2, YTHDF3, RARG, TJP3,
SDF4, PERM1, HDAC2, C15orf62, GORASP1, VPS35L, AKR1C3, LRRN4CL, ASB15, TGFBR3, MTRF1L, B4GALNT3, CLEC4F, KIF16B, MMP14, MACC1, MR1, TGM3, BUB3, TMPRSS11A, CORO7, IP6K3, ARRDC2, MAP3K13, SH2D3A,
OR8D2, OR8B8, HES2, FBH1, OR8D1, ABCB8, TIGD6, FOXP1, MFAP5, PLS1, ZNF551, PLA2G4C, NEDD1, CUX1, OR5P3, RAN, DDIT4L, DSG3, GINS4, MDM2, AK2, SEMA4A, SPRED1, STAT2, LZIC,
ZNF211, GFM1, CASP3, GJB7, FOXP2, P3H2, ACAD11, CCDC88B, CORO6, SPRR1B, VCAM1, ARHGEF37, EPHB1, RBL1, SBNO2, TECR, UBL3, RNF43, DYM, CDYL, TNFRSF10A, TICRR, PGM2L1, TMEM154, VWA2,
CXCL16, CDK6, KITLG, ADGRF4, ZNF569, GPR155, MMS19, KCNJ5-AS1, LARP4, SLC4A11, TNFSF11, NUDT7, ZNF704, EPS8, BBS12, CHKB, ZBTB40, ATP13A4, MLPH, GUCY1B1, RAPGEFL1, CDH1, ZNF335, SLC39A11, IRF6,
DYNAP, GRHL3, C6orf136, KRT78, JTB, MPHOSPH9, AMPD1, SH2B1, PLEKHG6, UNG, ARHGAP24, DST, PCCA, NLRX1, SCMH1, FAM13A, SLC37A2, FHL1, PTK7, ST6GALNAC3, SLC7A11, S100A8, ARHGEF19, ARL11, UBR3,
E4F1, MRPS27, SMYD4, MIB2, EMP2, CLCA2, ATAD3A, EIF2AK1, ZNF197, PPARGC1B, MYLK3, MYL11, ALS2CL, ALAD, PRSS36, AGPS, SPRR3, PROM2, SYNE1, BUB1B, BEST3, ADAM15, KRT76, GSN, THNSL2,
PKP3, ALG11, NDRG1, PERP, MAVS, THEM5, SLC27A3, CENPE, TNNC2, RNF4, ACTN1, RPS16, SLTM, SIRT3, USP13, ASB16, ACSS2, GSDMA, NCEH1, SCIN, STXBP3, SCP2, ATP13A5, H2BC18, EXT1,
ZNF256, TMBIM1, ZNF185, ALDH3A1, ACTR6, TAX1BP3, ABTB3, NAGPA, TMEM147, RNASE10, KIAA0753, ZNF852, PCSK5, RNF111, KIF4A, ARHGAP36, ZNF484, CHRNG, MDH2, PPP3CC, KLHL34, LTK, XKRX, MPZL2, RHCG,
EOGT, FPGT, RBP1, STXBP4, MCU, OTUD4, MEIS2, FABP5, ZNF543, JMJD7, NR2C1, SLPI, CYP4F3, MPZL3, TNFRSF1A, PINX1, AP2S1, SPG11, BMAL2, IQSEC2, ABRAXAS2, OR10A4, MRPL58, HPS3, POLR3B,
TCAIM, PITX2, PPP2R5A, ACSS1, PSEN1, GPC1, PLA2G4B, CAPS2, SOD2, KLHL40, TAF15, RETREG3, EPHA4, UEVLD, TRAFD1, MIA3, MYBPC1, WDR81, PYGM, EDAR, SLC45A3, GNAL, ESYT1, PLA2G2A, PSMD12,
NDUFAF2, ABCD4, SERPINB1, TMPRSS11F, NKX2-8, TMEM131L, ANP32E, ZNF780A, MAP3K8, PAXIP1, BTN3A2, SGMS2, PLA2G4E, SFT2D2, SSU72, PNP, USH1G, TMEM167B, TPM4, H2AC19, OIT3, FES, BCL10, ASAP3, CNOT8,
KRT17, ZNF480, VPS26A, PPFIBP2, FGFBP1, CEACAM6, NIPAL4, KRT1, KDM1B, TPD52, OSBPL9, SCAMP2, VPS53, POMP, TUFT1, SUCLA2, LCN1, SMIM19, ZNF624, RABGGTA, PGRMC2, ZFP90, TYW5, KLF4, OS9,
WDR36, BCL2L11, YWHAZ, ZNF440, LPCAT3, GORASP2, SPTSSA
